Set: PMC7958140-13073 2021 859 MOESM16 ESM.xlsx-Two fold-Up 2 Fold At 72 Hours Unfolded Protein Response And ER Stress
Species: Homo sapiens
Database: Enrichr library Rummagene signatures
Study: PMC7958140
Set type: gene sets mined from supplementary tables of open-access papers
Resource: https://rummagene.com/

Labelled up (19):
- ARPIN (actin related protein 2/3 complex inhibitor)
- CCL2 (C-C motif chemokine ligand 2)
- CCT6B (chaperonin containing TCP1 subunit 6B)
- DCLK1 (doublecortin like kinase 1)
- DHDDS (dehydrodolichyl diphosphate synthase subunit)
- DNAJB9 (DnaJ heat shock protein family (Hsp40) member B9)
- FICD (FIC domain protein adenylyltransferase)
- HERPUD1 (homocysteine inducible ER protein with ubiquitin like domain 1)
- HSP90B1 (heat shock protein 90 beta family member 1)
- HSP90B2P (heat shock protein 90 beta family member 2, pseudogene)
- HSPA5 (heat shock protein family A (Hsp70) member 5)
- HYOU1 (hypoxia up-regulated 1)
- IFIT2 (interferon induced protein with tetratricopeptide repeats 2)
- MCAT (malonyl-CoA-acyl carrier protein transacylase)
- PDIA4 (protein disulfide isomerase family A member 4)
- PLCH1 (phospholipase C eta 1)
- PLIN2 (perilipin 2)
- SLC2A13 (solute carrier family 2 member 13)
- VCAM1 (vascular cell adhesion molecule 1)
